# autosomal dominant intellectual developmental disorder 10

Organism: Danio rerio
Source: Alliance of Genome Resources disease annotations
Evidence codes: IEA electronic annotation

An autosomal dominant intellectual developmental disorder that has material basis in an autosomal dominant mutation of the CACNG2 gene on chromosome 22q12.3.

Associated genes (2):
- cacng2b (calcium voltage-gated channel auxiliary subunit gamma 2b): implicated via orthology, IEA based on CACNG2 (Hsa)
- cacng2a (calcium voltage-gated channel auxiliary subunit gamma 2a): implicated via orthology, IEA based on CACNG2 (Hsa)

Identifier: DOID:0070040
Synonyms: autosomal dominant mental retardation 10; autosomal dominant non-syndromic intellectual disability 10; CACNG2-RELATED CONDITION; INTELLECTUAL DISABILITY, AUTOSOMAL DOMINANT 10; MRD10
Parent terms: is a autosomal dominant intellectual developmental disorder
